# CDK20

Organism: Homo sapiens
Source: miEAA, miRTarBase mature

microRNAs (2):
- hsa-miR-335-5p
- hsa-miR-615-3p
